GO term: interleukin-15 receptor complex
Species: Bos taurus
Database: Gene Ontology annotations
Description: A protein complex that binds interleukin-15 (IL-15) and that consists of, at a minimum, an interleukin, an alpha, beta and gamma chain as well as optional additional kinase subunits. The alpha chain is unique to binds IL-15 while it shares the beta chain with the IL-2 receptor and the cytokine receptor common gamma chain with multiple interleukin receptors.
Identifier: GO:1905543
Synonyms: IL-15 receptor complex; IL-15-receptor complex; IL15 receptor complex; IL15-receptor complex; interleukin-15-receptor complex
Parent terms: is a signaling receptor complex
Aspect: cellular component
Evidence codes: IEA electronic annotation

Genes annotated directly (3):
- IL2RB (interleukin 2 receptor subunit beta): part of, IEA
- IL2RG (interleukin 2 receptor subunit gamma): part of, IEA
- IL15 (interleukin 15): part of, IEA
